Organism: Mus musculus
Source: miEAA, miRWalk GO mature

microRNAs (1):
mmu-miR-34b-5p

microRNA set: GO0071360 cellular response to exogenous dsrna
